large cell neuroendocrine carcinoma
Saccharomyces cerevisiae S288C, Alliance of Genome Resources disease annotations

A lung large cell carcinoma that derives from neuroendocrine cells.

Identifier: DOID:0050872
Parent terms: is a large cell carcinoma; is a lung large cell carcinoma
Evidence codes: IEA electronic annotation

Associated genes (1):
- MUP1 (Mup1p): marker via orthology, IEA based on SLC7A5 (Hsa)
